Ubiquitin–Proteasome Pathway
Rattus norvegicus, SMPDB, Enrichment Map gene sets

Identifier: SMP0063816
Note: members projected from human orthologs

Genes (25):
- Psmb7 (proteasome 20S subunit beta 7)
- Psma4 (proteasome 20S subunit alpha 4)
- Psmb3 (proteasome 20S subunit beta 3)
- Psma2 (proteasome 20S subunit alpha 2)
- Ubc (ubiquitin C)
- Psma6 (proteasome 20S subunit alpha 6)
- Psmd4 (proteasome 26S subunit ubiquitin receptor, non-ATPase 4)
- Psmc4 (proteasome 26S subunit, ATPase 4)
- Psmb4 (proteasome 20S subunit beta 4)
- Psma3 (proteasome 20S subunit alpha 3)
- Psmb6 (proteasome 20S subunit beta 6)
- Psmb2 (proteasome 20S subunit beta 2)
- Uba1 (ubiquitin-like modifier activating enzyme 1)
- Psmc1 (proteasome 26S subunit, ATPase 1)
- Psma5 (proteasome 20S subunit alpha 5)
- Ubd (ubiquitin like modifier D)
- Psma1 (proteasome 20S subunit alpha 1)
- Psmc3 (proteasome 26S subunit, ATPase 3)
- Psmd13 (proteasome 26S subunit, non-ATPase 13)
- Psmb5 (proteasome 20S subunit beta 5)
- Psmc2 (proteasome 26S subunit, ATPase 2)
- Psma7 (proteasome 20S subunit alpha 7)
- Psmb1 (proteasome 20S subunit beta 1)
- Psmc5 (proteasome 26S subunit, ATPase 5)
- Psmc6 (proteasome 26S subunit, ATPase 6)
